negative regulation of growth hormone receptor signaling pathway
Xenopus tropicalis, Gene Ontology annotations

Any process that decreases the rate, frequency or extent of the growth hormone receptor signaling pathway. The growth hormone receptor signaling pathway is the series of molecular signals generated as a consequence of growth hormone receptor binding to its physiological ligand.

Identifier: GO:0060400
Synonyms: negative regulation of growth hormone receptor signalling pathway
Parent terms: is a negative regulation of signal transduction; is a regulation of growth hormone receptor signaling pathway
Regulates: negatively regulates growth hormone receptor signaling pathway
Aspect: biological process
Evidence codes: IBA biological aspect of ancestor

Genes annotated directly (1):
- leprot (leptin receptor overlapping transcript): involved in, IBA
